PD225992
Homo sapiens, Probes & Drugs

Targets (14):
- ALDH1A1 (aldehyde dehydrogenase 1 family member A1): biochemical pActivity 5.5
- F2 (coagulation factor II, thrombin): biochemical pActivity 4.06
- FFP: biochemical pActivity 4.1
- GAA (alpha glucosidase): biochemical pActivity 4.55
- KMT2A (lysine methyltransferase 2A): biochemical pActivity 4.55
- MAPK1 (mitogen-activated protein kinase 1): biochemical pActivity 5.4
- MAPT (microtubule associated protein tau): biochemical pActivity 4.8
- MEN1 (menin 1): biochemical pActivity 4.55
- MMP2 (matrix metallopeptidase 2): biochemical pActivity 6.52
- NSD2 (nuclear receptor binding SET domain protein 2): biochemical pActivity 5.1
- POLB (DNA polymerase beta): biochemical pActivity 4.8
- PSMD14 (proteasome 26S subunit, non-ATPase 14): biochemical pActivity 4.36
- RECQL (RecQ like helicase): biochemical pActivity 4.57
- TDP1 (tyrosyl-DNA phosphodiesterase 1): biochemical pActivity 5.2
